# H3K4me3_Adult Liver (part 2 of 2)

Organism: Homo sapiens
Source: Harmonizome dataset Roadmap Epigenomics Histone Modification Site Profiles
Set type: histone modification site profile
Association: gene-histone modification site profile associations by modification of histone near gene in cell or tissue
Measurement: histone DNA-binding by ChIP-seq

Genes, continued:
VASH2, BCAM, DCAF13, BCRP3, TDRKH, SNHG4, INPP5F, KIF20A, MEGF11, ATP5F1E, PKN3, OTUD6B, SEL1L3, GNPDA2, ANXA4, ZNF821, FBF1, PHKG2, B3GNT7, DYNLT5, LGR5, RFT1, ASPHD2, ZNF511, TIAM1,
ERCC8, THOC7, DCTN5, GOLGA2, TCOF1, ASAH2B, ULK2, KATNAL2, OLA1, LARP7, PGM2L1, NBR2, IRGQ, LYRM1, ITGB3BP, DTX3, NEURL3, DHRS4, TTLL1, SENP7, ABCB7, GLDC, MRPL16, FRMPD1, MIR762,
LINC00339, EEF1AKMT1, COQ4, MIR2110, CTU1, KIF27, TIMM9, NDUFAF1, XK, HEXA-AS1, RIPK3, CMSS1, SDHAP3, IDH3G, MIR423, ERLIN2, FLII, STAG3L2, ISG15, ARMC1, BAG1, PANK4, PLPP4, TRIM61, MYCBP,
ILDR1, NACC1, SMYD5, PUDP, ALKBH6, TSHR, VWCE, GRWD1, GPS1, TASP1, SAP30, TM9SF1, CCDC38, FBXW8, NPHP1, SGSH, MAD2L1, PIBF1, TRAPPC10, BANP, FLYWCH2, EZH1, RABAC1, NOSIP, TBC1D32,
CEP164, LRBA, LOC100134368, AURKB, ST20, THOC3, ING4, USP20, UBAP2L, CIDECP1, BCKDHA, PLK1, MRPL52, MAML1, LOC652276, LARP6, EML5, GTF2H5, KHDC1, BMS1P4, DYNLT1, ENO1-AS1, POMGNT2, STPG2, CDYL2,
DDX21, ZSCAN12, GID4, LRRIQ1, ELMOD2, ZNF273, MICALL1, DUS2, ZNF354A, MEAK7, ATP8B1, KIAA0586, TBCC, SCARF2, SNORA71D, ADPRM, CCNF, ZNF229, COIL, FADS2, ANLN, ZNF664, UBE2V2, TRIM52, HIP1,
POLR2J4, CPNE2, PHF1, DACT2, AK7, C9orf85, FAM151B, SPDL1, BBOF1, RGS5, ZFP1, SDR42E1, ELOB, YME1L1, PSEN1, WDR62, IKBIP, ZNF18, NANP, MIR2276, PLPPR4, FBXO40, ARL1, HNRNPH2, TMEM273,
SEC22C, CFAP210, UFD1, GGA1, BCL9, RILPL1, KASH5, MRPL27, KPNA2, ZBTB26, COL21A1, ATRX, SMCR8, MRTO4, APEX2, SSTR2, PSMG3, LPXN, ASH1L, ST3GAL3, KCNMB2, ASB8, TRMT6, CAMK2N2, WFS1,
TMCO4, HEY2, DHX29, ZDHHC12, MIR760, RTN4RL1, FARSB, MITD1, ZNF271P, PCYT1A, STXBP4, ZNF431, H2BC6, SHISA4, HAUS4, CDNF, UBA52, ALYREF, SNORD45A, PDE8B, SYNGR4, CTSF, LOC100272217, SEC24C, PEX3,
CISD2, HSPA6, PPP1R3D, ANKRD42, FBXO47, YJU2B, SNED1, RTL4, PYCR1, RNF115, CLDN11, APBA3, ATPAF1, KIAA0513, SNRPC, STXBP6, SLCO3A1, SCAF11, LPAR1, MCRIP1, EFNA5, FHIP2B, WASHC3, HSPBP1, RBM43,
KYAT1, SCN4B, TCFL5, FLJ36777, ARHGEF39, OPN3, RRAGA, GRM8, ADAM9, DPEP2, FAM229B, HDAC1, PLAG1, PHF20L1, SNORD54, SLC27A4, NUMA1, H2BC9, MED19, SP140L, VPS54, TSR2, PGGHG, FGD3, SON,
MCHR1, RPS5, CENPF, ZNF16, GATAD2A, RASA2, EEF1E1-BLOC1S5, GJB6, INPP4B, RIOK2, TRIAP1, FBLL1, SERAC1, PARP4, DYNLT2, SIPA1L3, PAQR8, PKIA, C3orf70, SNX29, RNF141, NME5, ZSWIM5, QRSL1, GPR63,
DPY19L2P4, SARS2, PASK, FCHSD2, ST7-AS1, DRG1, GLIPR1L2, MUTYH, COLGALT1, MYO9A, ZFP62, DNAJC10, DUSP26, RRP15, PTPN22, TPRN, DTNBP1, DDX49, ITGB5, COX6A2, COQ9, HDAC3, CACTIN, EIF3K, NUDT22,
KIF16B, FDXR, CWC22, MCTS2, COPE, PM20D2, CYP2U1, LOC643733, MERTK, FRYL, MANEAL, PLAGL1, ROMO1, HILPDA, CHRNA5, ANAPC7, CIP2A, MCM10, ARHGDIA, CEP192, AGO2, SETX, ARID3B, MAB21L3, TXNRD3,
SUPT16H, OSBP2, CRPPA, KCNN3, ADCK1, ZNF804A, TSEN2, COPG2, KLHL22, RPGR, RNF216, ERBIN, RNU6ATAC, ZNF43, IARS1, PTER, CHST4, RRP7BP, TRIM15, PXYLP1, HSDL1, MRPL47, TOR2A, ANO1, LOC339529,
MICOS10, DNM3, NIN, YBX1, KIAA1143, MAP1LC3C, SLC27A1, GGACT, CDH5, LOC339803, DNMT3B, KBTBD4, IFT52, NPHP3, CLN6, VPS16, ISG20L2, SMC1B, EFTUD2, ERICH1, RAET1K, CDC25A, ATP9B, PEX11G, DOCK10,
SNHG20, ATP6V0B, B4GALNT1, DENND1B, MED14, CHAF1B, PRKCD, PODXL, PUF60, FLOT2, RASGEF1A, C16orf54, ANAPC1, MIR3189, SOCS4, ECI1, TUBA8, CERT1, TDG, C19orf44, EEF1DP3, ZNF785, ZC3H6, OSBPL7, ZNF875,
HTT-AS, PACC1, MZT2B, MRPL39, SLAMF8, XPNPEP1, FHIP1A, RFX8, SRI, HORMAD2, KIF19, KCNQ5, DOCK9, SPHK1, OIP5, PROSER1, POLQ, LCLAT1, UCP1, GOLGA7B, TOX4, ZFAND4, DOCK6, CCS, CCDC137,
FAM161B, GPRC5B, STX8, UQCC2, SLC9A8, PAQR4, STAG3, GFUS, COA5, MVB12B, TRIM55, DDX31, KIN, CDC42EP2, NMI, XPOT, C1QTNF2, ATP1B3, HSD17B14, SFXN2, SLC16A6, ABCA7, MRPS28, MOAP1, LOC554206,
HSPB2, ZNF76, SREK1IP1, ACRBP, ZNF670-ZNF695, CACNA1D, SGSM3, FAAP24, DDX6, OPHN1, SLC7A6OS, TPK1, DERL3, PMS1, ABTB1, CHM, MIS18A, LOC100129917, SYCE2, MIPEP, POM121C, URGCP, NHLRC3, MED17, ARMH4,
NT5C3B, FAM216A, GTF2H2C_2, CTDSPL, HAR1B, PCDHB5, LRIG2, FRA10AC1, IFT22, S100A13, SLC9D1, TRIM37, CPE, KLHL34, ENTPD5, SVIP, PKMYT1, RPA1, AP3B2, RNF25, CWF19L1, UXS1, DNAAF19, NCMAP, MST1,
MPP3, NOCT, MVB12A, DOK1, GNA12, PMVK, MFAP3, KIF6, WAC, SLC35G2, ITM2C, CISD3, L3MBTL1, GLG1, FAM135A, ASNSD1, CCNB2, EEF1E1, DKK2, AFAP1L1, PIAS2, APOL6, ZNF70, ULBP1, FAM3A,
MMP19, ADAMTS15, QNG1, CCDC134, ZNF74, SOX5, FAM184B, ATP9A, SMG9, CCDC28B, CCNB1, DESI2, SEMA6C, ZC3H12C, SMIM20, ADCY1, VAX2, NME1-NME2, PORCN, ETFA, ZSCAN21, SLC25A5, RALY, ZRSR2, ACY3,
EME1, BIK, METTL21A, SSR4, AGPAT5, PCOLCE, TELO2, UBL4A, DAGLB, MNX1, TIMM44, SNRPE, METTL13, ZNF566, DYNLRB1, NARS2, NOC2L, CMTM4, EPM2A, RIMS3, STX18, RDM1, RBM19, ARHGAP27, ETAA1,
WDR31, SYT7, SLC7A9, MREG, TACR1, XXYLT1, DROSHA, NCS1, SH2D5, ORMDL1, DMC1, ULK4, ADAMTSL4, FJX1, SLC5A6, PRH1-PRR4, PKHD1L1, DEGS2, ABCG2, SMU1, BEAN1, ZC4H2, NT5C, MAP7, COMMD3-BMI1,
SORL1, RPUSD1, UVSSA, RPL34, HERC5, GSTO2, NAB1, ZNF26, RIPPLY2, KBTBD6, PITX3, PTCD2, SS18L1, ARL10, ITFG1, RFC3, ANAPC4, CNTN1, AP5M1, ACTR2, BEX2, GPR19, PFN4, TWF1, LOC150776,
SRPRA, OLFML2B, ZBTB44, VASH1, ATP6V0A2, GLB1L3, LIN7B, MAP2K1, TIGD1, ENPP1, CD109, NAA50, LINC00265, SUGP1, SYNGR1, BCL2L11, ANKMY2, LAMB1, CADM4, VPS13B, CCDC87, ADSS1, RALGPS1, CLCN7, LHPP,
WDSUB1, ZNF878, AIFM1, MMS22L, PET100, AFG3L1P, B3GLCT, CTSO, LRRC47, CAMKK1, METTL9, TMEM222, ODAD4, CCZ1, CHIC1, NUDT14, RIIAD1, ANKRD28, ASB6, HDAC4, ABCA15P, NDC80, TIGD6, RRP9, PSMC4,
CKS2, HABP4, ZNF692, SNORD58A, GNAI3, CHMP5, TNIK, IQCH, TSPAN32, OSBPL8, CCDC174, VGLL3, ATP5MK, BOLA3-DT, GTF3C4, COL14A1, SLC39A3, KRTCAP3, BLOC1S5, WDR41, TUFM, SMIM26, ADNP, DEPDC1B, ADAM17,
POLM, ANKRD19P, DNAJC14, NOL9, JARID2, CORO2A, GRAMD1C, MMP24, SLC7A6, BUD31, ABHD1, ZNF81, CCNT2, ZNF761, STX11, SYPL2, KDELR3, TUBGCP3, ATG3, IFTAP, OGFOD3, CCDC7, SPTLC2, LRRC40, GPR180,
TMX2-CTNND1, TPD52, CIAO1, SLC12A9, PPM1K, CCT6A2P, SNORA21, DHDH, TSLIG3C, NOG, ZNF605, MYO3A, CADM2, MCOLN2, AP1S3, ACKR3, NBPF3, NARF, ZNF254, MMGT1, TMEM177, PDSS1, METTL27, KCNMA1, ZNF528,
MTMR8, ZNF333, LOC100130950, DNAH6, CIBAR1-DT, KDM4A, DDX20, ARAP1, TTC16, MTERF1, SNORD58B, YRDC, POLR1A, ARL5A, ZNF658, ERCC6L, MTNAP1, CCDC136, TTC5, LOC389332, GLB1, MAK16, DPY30, HTRA4, APAF1,
FAM133A, SMAD4, CHUK, EIF1AD, PRDX6, OSBPL1A, ADGB, TMEM154, HEATR6, RERG, PPM1L, IBA57, STX2, PSMA3-AS1, SSR2, PHF19, GPR68, VMP1, TTC14, DENND2C, ZNF182, HSD17B7P2, TEKT3, RPS6KA1, PALS2,
ARFGAP1, MAEA, COPS2, PRKAB1, RPS6KA3, NPM2, HDGFL2, IFI27L2, BANF1, DNAAF10, HPS3, SOX21, POLR2F, ST8SIA1, SLC25A24, RFC2, LOC100506990, U2SURP, BOLA3, RRAGC, SUMF2, LIN7A, RAD54B, HMG20B, ANKRD18B,
EMC7, BCLAF1, SETBP1, TUBG2, SEH1L, ZFYVE27, MRPL55, SLC38A6, RIBC2, ZNF664-RFLNA, EDEM3, ODC1, ENO1, TBL1Y, PTPRS, LOC728024, GMEB2, ELAVL1, CEP112, CYP4F11, CCND1, TMEM143, DUSP12, ZDHHC17, DERL2,
THUMPD2, MRPL45P2, P2RY12, SP100, SRD5A3, ATF6B, GRN, GNG3, SREBF2, SMPD3, USF3, SEC61B, NOL7, ACTG1, DPY19L3, NALCN, KCNJ11, PGLS, CRAT, TSEN34, CYCS, CBX6, CCDC92, PAQR3, RAB3C,
CDC42BPB, MTCP1, ENOX2, PAPSS1, RABL2B, TMEM220, CCDC24, MBTPS2, HLA-L, MEX3B, KIF3C, BAALC, NAPB, AP1AR, ARHGEF28, ARIH2OS, SGO2, HIGD2B, SULT1A1, ANKRD27, ACO2, KDSR, CACNA2D1, SPNS1, NAT8B,
CFAP43, SAMD8, CSKMT, SIX2, PIEZO1, LOC100506083, ATP5ME, MASTL, WDR53, AGTPBP1, OVOL2, NPAS2, SLC30A7, PTK7, PIK3R2, H2AZ1, HSPA14, KLC1, USP40, ZDHHC9, PEX1, AP4B1, EOGT, KREMEN1, HTR2A,
MICAL1, CHAMP1, TCTN3, RIBC1, SLC35E2A, MAPKAPK5, LOC644554, ZNF594, ECSIT, DHX8, CDK8, ZNF433, FRG1, NUP58, SCN9A, MAPKAPK5-AS1, C3orf62, CENPW, LTA4H, AKR1B1, LMCD1, ZNF519, UBL5, NOVA1, LMO1,
ADAMTSL1, TMEM80, ZNF702P, TP53TG1, ZMPSTE24, SURF2, TCF12, BTBD9, ZNF45, CDH24, BLTP2, DNMT3A, THOC1, FAM24B, RAPGEF5, GREB1L, RSPH4A, SAC3D1, OXLD1, MYH7B, TTTY15, TLCD2, CCDC43, DNMT1, TXNRD1,
PSIP1, KIF13B, VMA22, RBMX2, MAK, DHX30, LINC00574, C9orf43, FLCN, MIR210HG, ZBTB37, FXYD5, NECTIN3, RAP1GDS1, MANBAL, CENPA, CPN2, THAP2, CHKB-CPT1B, EPHB6, SERPINE2, EPB41L4A, ALG6, CBLC, MAP3K9,
SKAP1, LRRC45, ETNPPL, BST2, KAT7, DDIT4L, DISP1, ZMYM5, DEF8, CCNK, EFEMP2, PAM16, TGFA, CASC3, VDR, LRP12, TRPC4, MRPS10, SLC38A11, APOOL, TATDN1, MYO1F, KCNK13, ZNF488, LRRC8E,
ST3GAL5, TPPP3, CFHR5, RHOD, LYRM9, TMEM258, WDR48, ANKRD31, GK, GSC, AKAP9, RAB15, FRZB, UNC50, SLC25A48, EHD2, TBC1D22A, RBBP4, FADS3, PHF11, EXOC3, UBE2F-SCLY, BOP1, TNFRSF13C, TPD52L2,
SF3B3, SHC2, TMEM35B, COL4A2, IL12RB1, LMF2, RPL39, RPL39L, SCN5A, ADORA2A, NDUFS1, NPRL3, SMG8, OLMALINC, VTA1, NUCB2, RAB20, DOK4, P2RY2, CYB5R2, PDSS2, RIC1, KDM6B, EIF2B2, METTL25,
NAA60, WRN, HSPE1-MOB4, SEC11A, PDK3, ACTR6, RPRD1A, TM6SF2, ANO10, LACC1, POLR1D, CYB561, PIGK, SLC35D4, E2F1, ATP6V0A1, ZNF611, PMS2P1, NEURL2, ZNF346, UTP6, BRF2, RCAN1, DUS3L, ZNF83,
GPR153, WDR86, TMEM67, PSMA5, PRKAR1A, C5orf22, MAPKAP1, PMS2P5, GUSBP5, ZCCHC8, KIAA1328, GADL1, PARP14, ADGRF3, ATL3, GNB1L, STAM2, PMPCB, ROPN1L, ANXA5, ZNF547, TMEM234, PGM5, CCDC149, KMT5C,
STEAP2, POLR2J3, KRT222, ZBTB40, GFRA1, SUGP2, LMTK1, GMIP, RASSF6, PIMREG, UBR1, PPP1R37, CDT1, ERICH6, TMEM230, CFAP161, OSTM1, TENT5B, TRIM6-TRIM34, HPDL, ZNF579, ARPIN, SALL1, RASSF2, RCC1L,
CIMAP3, HDHD2, LOC642852, MED22, ATP5PB, ZNF384, DEMA1, EXO1, PRECSIT, KDM5D, NICN1, GPATCH2, KPNB1, PPCDC, BCL2L12, TPRKB, NDUFB5, TVP23B, RAD54L, ZNHIT6, AGBL4, ANKRD13D, RAB27A, LTV1, FZD6,
GPSM2, PCBP4, SFXN4, TBL2, ARHGAP23, EDC3, TMED4, SRSF9, KRIT1, LRRC28, FAM114A2, BMPR1B, MRPS18A, OSM, SLC7A5P1, RPRML, ZNF765, SYT9, ZNF674, SLC9B1, WDFY3, KIF20B, WASHC2C, ZCCHC18, ABCC13,
DNAJC13, MFN1, PHF12, ACOX3, ACSS2, CCDC93, ABCD1, ZRANB3, FCHSD1, ICA1L, MYO5A, ADAT1, LYL1, KCNE1, TRAPPC12, XKRX, NICOL1, PQBP1, USP31, HOMER3, THEM6, CRYZ, SCO1, B3GALT6, KIF7,
NUDT1, BBS9, CCT2, LRRTM3, EIF3I, MARCHF5, CDC50A, MGST3, TMED6, BBS10, NUDT21, STYK1, MIR1258, ANKRD40, QPCT, HMCN1, ATXN2L, TMEM108, LTBP1, IK, KCNE3, ZNF622, FBXL20, ELOVL7, PPIH,
PRMT9, MYLK, NATD1, CARD19, CHTF18, EFCAB12, DTD1, GARRE1, DBNDD1, MATCAP2, GAS2L3, FIGNL1, NAPRT, ZNF14, PTK2, ZSWIM2, BCS1L, XRN2, CLBA1, NCOA4, MIR4707, MACROD2, BAIAP2, INGX, BSN-DT,
MRPS7, UFL1, RTKN2, WDR6, ITGA2, POLR2I, CBX2, SLC26A11, HERC6, AMDHD2, CZIB, IKBKB, ARL2-SNX15, ERCC6, SNAPC1, ERCC3, SHISA3, PLBD2, PSMD9, CEP152, RBM41, SEPTIN7P9, ICE2, PRXL2C, PPID,
CAMKMT, SDHAF2, DDX19A, DPM2, DDX55, ZNF599, NAP1L3, CHST15, PTPRZ1, SNX6, SLC2A12, HS3ST3A1, SLC25A17, POLR3K, MAZ, IFNLR1, TTC28, SEMA4F, IFT81, IQUB, TRMT2A, CAND2, SERHL2, GPR27, ADAMTS3,
ORAI2, TRNT1, RAD9B, ATAD3A, DUSP18, MRPS33, RCOR1, ANKRD34B, NCAPH2, LMBR1, RCAN3, ZNF492, ADCY5, B4GALNT3, DPYSL2, KIAA1586, TK1, DONSON, FBXO33, RBP1, AP3B1, SANBR, AMZ2P1, COQ5, RPS2P32,
CUTC, SLFN11, POLH, POC1A, TCAF2, ARFGAP3, SUV39H1, NME1, TRPM2, HSPB2-C11orf52, CBFA2T2, CEP19, LOC648987, TRPT1, CCNE1, KLHDC1, ZNF284, ATP6V1F, MDH1B, GLUD2, ENTPD4, UROD, TLCD1, SRFBP1, SMYD3,
SNF8, ZCCHC2, DAD1, ZNF71, SPPL2A, MLF1, RAMP2, GIPC1, ERAP1, PPP1R3G, LOC155060, ATP6V1D, LENG9, SLFN13, YY1AP1, SPINDOC, RARG, MRPL49, PRIM2, KHSRP, ZNF202, TLE2, ZFC3H1, DNAAF11, PRICKLE2,
PRKACB, MICOS10-NBL1, GABRE, DHX35, KLHL5, BROX, PPIL1, NMNAT1, NSMAF, MFSD8, ZNF420, SNAPIN, TMEM160, CFAP221, TIMM10B, JRK, TMC8, LY6S-AS1, LGALSL, MMP28, PBX3, OGFOD1, UBE2F, CFAP418, ZNF500,
LOC728613, TOMM7, VAPB, FAM66B, MIR4738, LOC100132352, TAF2, KNOP1, NIBAN1, DACT1, MYCBP2, GTPBP10, EPHA3, APTX, SLC38A9, CBX8, RIMOC1, SH3RF3, CBY1, FBXO48, PIGN, PALM2AKAP2, PITHD1, CMYA5, RAB39A,
MAP6D1, MPP2, RELN, HEATR5B, CRACDL, MYO1D, MIR4523, SMARCE1, POLD2, RUFY2, BRD10, NSMCE3, HECTD2, ZNF569, LOC100288181, CAMLG, NINL, BOLL, LOC100270746, HELLS, COL4A4, CPSF7, ZNF37BP, ZSCAN22, NSMF,
RAB23, ZDHHC15, FPGT, FAM222B, CDC73, ACTR1B, NDUFA6, SFXN1, RIMKLB, BCO1, TPGS1, CFAP299, UBQLN1, FAM86EP, ANKRD20A5P, MRPL45, ENTPD8, CABIN1, TIGD2, NUDT2, TYK2, FAM117B, CTNNBIP1, MIR641, BBS5,
MSX2, LOC100133091, USP51, BSDC1, NDUFAF8, RBBP5, LOC400927, CNOT11, FYRD1, GALNTL6, AKIP1, R3HDM1, COX11, PAQR5, MYEF2, ZNF487, PTCH2, SLC43A2, LOC100133315, RABL6, SH3GL2, N4BP2, PLXNA3, ANKRD11, DCXR,
RAB9B, GOT1, ARL2BP, TAX1BP1, CYB561A3, SMG1, NIPSNAP3A, ARMC6, MCOLN3, FHIT, LRRC57, LOC375196, CHCHD4, NKAIN2, SNHG9, GMDS, CAND1, RIPK4, PANX2, EPOP, B3GAT1, IDI1, ZNF675, PHC1, NCAPD2,
IRAK1BP1, CPQ, IGSF3, GOLGA8A, CFAP44, ABCC2, GARIN5A, KRT18, FAM171A2, LRGUK, CLCN4, CSTF1, DNAJC24, KCNQ1OT1, IRAG1-AS1, GBP3, ASF1B, GLT8D1, EIF3L, C1orf122, C19orf25, QARS, TCP1, SSBP1, SPC24,
RPL37A, SLPI, SCTR, CCDC57, ALKBH1, C22orf23, TGFBRAP1, ZNF142, TMPRSS12, UCHL5, AK2, FOXO4, ZNF592, LOC100268168, PRPF31, CDC16, GON7, ZMAT5, CCDC85B, PHOSPHO1, ARL3, CIT, SEMA5A, TMEM192, SEMA4B,
COMMD4, TEDC2, CCDC150, ZFYVE9, ACE, EIF6, PALB2, SSH1, SKA1, SLC25A51, CDK2, ZFP28, CA5B, WNT2, TOX, METTL8, HNRNPD, CRY1, LOC145783, LRRFIP1, SNRPD1, TMEM38B, SGK1, R3HDM4, MTREX,
COMMD2, MSANTD2, PEAK1, SSBP2, IQCB1, CBARP, ZNF621, ZNF782, CWF19L2, ELMOD1, SAXO2, RPRM, ZNF846, ADGRB3, PIGA, FHIP1B, AMMECR1L, VPS25, SLC35G1, ARL2, ZNF619, MN1, SLC25A12, STK33, LINC02872,
CDC42BPG, PCP4L1, ADCK2, PCNT, E2F2, DLG5, GPR75-ASB3, DSTYK, ELP6, C9orf78, POLD1, SMCO4, ZNF155, PMAIP1, PLCG2, THAP9, ENAH, PPL, CCKBR, HAX1, AHSA1, PDLIM3, MED30, ZNF727, TSACC,
GPR18, FLT3, LIMK1, LDLRAD4, BRPF3, DIP2C, ERP44, ACKR5, WNT10A, APOBEC3C, KATNB1, RSF1, LINC00482, USPL1, C1orf159, POLR2J2, PRPF38A, GLI3, BATF3, TIGAR, GKAP1, COX5B, HLA-H, GTF3C5, LTAP1,
THAP10, OTUD5, THSD1P1, POLR1C, FANCD2, CCDC59, STRIP2, SLC49A4, C5orf52, SOX14, ZNF223, SLC22A17, XDH, EFR3B, FBXO45, CIAO3, METRN, MOB1B, TMEM181, ANKS6, HDX, MPP1, CIBAR1, NVL, ZNF496,
FRMD8, LINC00115, NDUFA3, CFAP206, ATP8B2, DCUN1D2, TMUB2, ARFGEF1, ITGB8, HPD, TTLL3, PALS1, RB1, GCOM1, RRAGD, RAB40B, RARS1, ZNF23, RELCH, YIPF4, PEX13, KCTD11, AK1, TRAPPC2, TOMM5,
KRTCAP2, PAN3-AS1, SESN3, BCAS4, LINC00467, WDR18, PNISR, SLC16A9, PDE1B, RHOV, ASPSCR1, FBXW9, FHOD1, SMIM10, PRPF40A, FNTA, COL4A3, PRICKLE1, SUGT1P3, DIRAS2, RBFA, TAMM41, ANAPC11, ANKLE2, NSDHL,
MTG2, RPL26, E2F4, FITM2, GAN, TARS3, ZSCAN31, CELSR3, AMIGO2, ABCD2, AFMID, RSAD2, BCL2A1, LRSAM1, UBE2W, CCDC102A, LLGL1, CC2D2A, MMD, C8orf33, SDHAP1, ZNF34, TBC1D19, TTC21B, TAF4,
TMED2, MCRS1, VCF1, LYAR, NAA38, SERTAD3, ICE1, SLC7A11, SPART, MAP2K2, ZNF215, TICAM2, OXSM, MIR4429, COL4A1, ANKRD18DP, SUMF1, PIK3CA, TMEM229B, MIR4482, LOC100128531, MCF2L, TEX22, GRIN3A, NEK5,
EEF1B2, POC5, FZD8, ZNF677, KCNH4, RAMAC, RAB28, PPP6C, WIPF1, NMNAT3, MEST, TIGD3, ATG5, SSH2, COPS9, ZNF251, PEX39, SYT15, BBS4, BTN3A2, NHP2, POLK, PNRC2, METAP1D, AVEN,
ACVR2A, PAGR1, TC2N, KIAA0319, ASB1, FAM221A, SLC4A11, SLC26A5, ZFP82, SLC25A21, LRRC4, DDC, OGDH, ZBED3, CIAPIN1, IDH3A, SAXO6, TBC1D8B, MTRF1L, CDHR5, CDCA4, CHFR, ZKSCAN8, SNRNP35, CHRD,
MIR1247, MRPS35, TOMM6, ABT1, SPIN4, SGCB, SLC18B1, SEC61A2, MT2A, ARL6IP6, MAPK8IP1, PUS10, SCNM1, PCNX2, MED8, TLCD3A, ZGRF1, ACBD4, PHETA2, SVIL, AP3M2, TRABD, PEF1, SLFN12L, SLC41A1,
UBE2D1, PEMT, TMEM161A, SYNJ2BP-COX16, C8orf82, LOC389765, LETM1, CEP135, SUPT3H, GPR137C, DYNC1LI1, MACF1, COPS6, ARHGAP33, MANBA, APBA1, LY6E-DT, APOBEC3B, IREB2, SLC66A1, FAXC, BCHE, MCM2, ZNF576, MTRF1,
TCP10L, HMX3, NPHP3-ACAD11, VPS28, DRC2, VDAC3, ZNF484, KCTD2, MROH8, DRC5, MCM3AP, TATDN3, CYFIP1, HCG11, STRADA, TAF10, POLR2M, PRKY, ALDH18A1, GDPD5, TAF13, CAPRIN2, FANCB, SRSF12, SAMD4B,
ZNF428, GJA3, USP42, PDCD11, METTL26, ZNF626, DNAH7, NACC2, IFT27, CLSTN1, PGBD2, ERLEC1, SFR1, MANSC1, KIF3A, SLC30A6, PACRGL, ADRA2A, MRPL12, SPA17, BRPF1, APOE, HCCS, SNRPA, NEMP2,
STAT5B, UNK, SORT1, MMP16, MAP3K4, ZNF688, CEP55, LTB4R2, LOC100131655, JPH1, SLC66A3, MRPL19, BTBD2, IQGAP3, MIGA1, VPS29, SKIC3, ADK, TRMT5, TMEM9B, NHLRC1, CABCOCO1, CDK1, HLTF, LGI3,
LIPT1, ASAP2, THAP8, CMTM8, SAFB, CCDC13, RAPGEF3, SLC20A1, MCF2L-AS1, MIR636, DPY19L2, HEXA, FAM162B, FAM174A, SMC1A, CYP2R1, RUFY4, CDKN2B-AS1, PRKD1, RAB11FIP2, FAM89A, IL13RA1, DTYMK, TTLL12, PTDSS2,
SFSWAP, RECQL5, TUBB6, SSNA1, EME2, ZDHHC7, SSH3, TVP23C-CDRT4, INSYN2B, TRIM45, CD37, ZNF696, NR2C1, SKP2, LIMK2, SLC38A10, C6orf52, STPG1, DRG2, ERICH3, TMEM243, MED16, TAFAZZIN, NFKBIB, CASTOR1,
FBXO30, TP53BP1, LAMA5, GSN, CXCL1, TOM1L2, CDK5RAP1, MIR564, HSPA12A, GPR3, EPS15L1, CMC4, NUP205, PRRT3, ZNF44, CLGN, RPS4Y1, VNN1, MTHFSD, ZNF574, MEAF6, CCDC117, NUDT18, EIF2B1, PHKB,
CSNK2A2, MFSD1, MICOS13, KIFAP3, NFRKB, RFX5, DNAJA2, ZNF687, SDSL, CHSY1, RNF122, KCNJ10, OSCP1, NIPAL1, COG1, REEP3, RTN1, CNPY4, USP5, ZNF451, USP48, DCHS1, SLC35A3, TXNDC16, ZNF296,
EMC4, ZBTB35, LOC100132891, DACT3, CCT5, G6PD, PAN2, PNMA2, TSPYL3, ARHGEF2, RAD51C, CCDC169, TRNAU1AP, NUF2, ZNF485, SAR1A, LOC100288069, EEF1D, LRFN3, GRIN2A, PTCD3, ZNF470, PLA2G4C, RBL1, NPC2,
C12orf60, SH3KBP1, GALNS, HS6ST3, MRPS24, FCSK, MIR4787, DPM1, MARCHF6, SCPEP1, ATPSCKMT, DYNLRB2, SUCLA2, DSCC1, AIDA, ACVR1C, TOMM22, RSU1, SF3A1, FDX2, GINS1, NUDT12, STK11IP, ZBBX, TSNARE1,
MPV17L2, UBXN7, ADGRG2, NXPE3, SH3BGR, OCLN, CEP44, BBS12, GPR158, PRR29, YTHDC2, TCN2, CMAHP, ADAMTS1, NUP85, RPS26, PTRH1, PAXBP1-AS1, TBC1D31, GRIA3, CDC20, ANKRD17, YJU2, RPA2, ABCA3,
SAMD12, ZNF436-AS1, FBN2, CXCL16, HPF1, HS1BP3, USP34, DTWD1, UGGT2, AKAP13, LYSET, RRP7A, ZNF764, LSM14B, DDX60, VPS33A, TBCB, RCSD1, LRRC61, RPS6KA2, COL8A2, TOP2B, MTX2, SRM, PIK3R4,
INPP5E, VPS41, MIR330, FAM241B, ARPC1A, RRP1B, KCTD7, NECTIN1, NAE1, RAB38, GXYLT2, MRPS27, PCGF5, EPHA4, KIF1B, LOC256880, CFAP251, RCOR3, TMEM42, ING2, ST8SIA6, EMC1, C6orf62, ATXN7L2, NLRP14,
UTP14A, ZNF726, KCTD18, SELENOF, ZNF789, ASRGL1, WIPF2, SLC35H1, VPS35L, FAM149B1, GAPVD1, SGMS1, DYNLL1, MITF, GPR75, LSM5, SBDSP1, DEDD, JMJD4, CYB5D1, KIF15, NRAS, RILP, POFUT4, SYNJ2,
ZNF266, ARSA, ARHGAP4, USP49, AASDH, GUSBP1, RPL15, SRGAP3, AP5Z1, B3GALNT1, GPATCH4, LOC100132356, XRCC1, FAM86C2P, IFT122, CLASP1, HPS5, HFM1, PWWP2B, PPM1J, PGAP1, SH3GL1, MIR3176, C3orf52, ARHGAP15,
ADAMTS6, CASK, SLC25A47, CNTN4, ANKFY1, DNAJC27-AS1, PSPC1, CITED1, MIR2277, ETV5, ZFP69, CSTF2, BCL11A, PMS2P4, BAALC-AS2, TXLNG, HBEGF, COPRS, SSBP4, ZNF204P, SDE2, SNORD15A, SLC35F1, RRM2B, RNLS,
HSD52, AFF4, SENP2, ENY2, RXYLT1, PIGW, DCUN1D4, NDUFS3, NAXE, SLC6A20, ZNF781, CPEB3, CENPO, MANEA, CNTN5, ABCB10, SIRT2, CEP15, SPAG5-AS1, ZSCAN30, PEX7, KDM2A, BATF2, PACSIN2, LOC644656,
SLCO1B1, LAMA3, SLC35F5, DNAJB5, GUSBP4, IGF1, MSL3B, FMNL2, TBK1, ARB2A, TICRR, SOD1, MIR4519, UTP18, ATIC, FOXP1, TMEM52, MARCKS, SHCBP1, CEP20, GSS, RPS6KA6, MYNN, FZD2, VPS53,
SCARA3, CCDC181, KIF12, METTL2A, NEDD1, ZKSCAN2, GET1, DNAJC28, SNHG7, RPL7L1, C8orf48, SLC2A10, SLIT2, ACLY, HECTD4, MACIR
